heart right ventricle hypertrophy
Mus musculus, Mouse Genome Informatics, Mammalian Phenotype annotations of single-gene genotypes

enlargement of heart right ventricular wall and septum from the increase in size of its cells

Identifier: MP:0000276
Synonyms: hypertrophic right ventricle; right ventricle hypertrophy; right ventricular hypertrophy
Parent terms: is a cardiac hypertrophy; is a increased heart right ventricle size; is a abnormal cardiac muscle tissue morphology; is a abnormal heart right ventricle wall morphology

Genes whose perturbation gives this phenotype (78):
- Abca1 (ATP-binding cassette, sub-family A member 1): Abca1<tm1Wpfl>/Abca1<tm1Wpfl> PMID:10980140; Abca1<tm1Wpfl>/Abca1<+> PMID:10980140
- Ada (adenosine deaminase): Ada<tm1Mw>/Ada<tm1Mw> PMID:23855769
- Adam19 (ADAM metallopeptidase domain 19): Adam19<tm1Asf>/Adam19<tm1Asf> PMID:14975714
- Adamts6 (ADAM metallopeptidase with thrombospondin type 1 motif 6): Adamts6<b2b1879.1Clo>/Adamts6<b2b1879.1Clo>; Adamts6<b2b2029Clo>/Adamts6<b2b2029Clo>; Adamts6<b2b2228Clo>/Adamts6<b2b2228Clo>; 5 more
- Adora2a (adenosine A2a receptor): Adora2a<tm1Jfc>/Adora2a<tm1Jfc> PMID:20938208
- Ap2b1 (adaptor-related protein complex 2, beta 1 subunit): Ap2b1<b2b2321Clo>/Ap2b1<b2b2321Clo>
- Aplnr (apelin receptor): Aplnr<tm1.1Path>/Aplnr<tm1.1Path> PMID:25062690
- Atp13a3 (ATPase type 13A3): Atp13a3<em2H>/Atp13a3<+> PMID:38626311
- b2b1117.2Clo: b2b1117.2Clo/b2b1117.2Clo
- b2b1117Clo: b2b1117Clo/b2b1117Clo
- b2b1163.2Clo: b2b1163.2Clo/b2b1163.2Clo
- b2b1163Clo: b2b1163Clo/b2b1163Clo
- b2b1200.2Clo: b2b1200.2Clo/b2b1200.2Clo
- b2b1200Clo: b2b1200Clo/b2b1200Clo
- b2b1511.2Clo: b2b1511.2Clo/b2b1511.2Clo
- b2b1511Clo: b2b1511Clo/b2b1511Clo
- b2b1594Clo: b2b1594Clo/b2b1594Clo
- b2b1639Clo: b2b1639Clo/b2b1639Clo
- b2b1714Clo: b2b1714Clo/b2b1714Clo
- b2b1723Clo: b2b1723Clo/b2b1723Clo
- b2b1879Clo: b2b1879Clo/b2b1879Clo
- b2b2059Clo: b2b2059Clo/b2b2059Clo
- b2b2110.2Clo: b2b2110.2Clo/b2b2110.2Clo
- b2b2110Clo: b2b2110Clo/b2b2110Clo
- b2b2140Clo: b2b2140Clo/b2b2140Clo
- b2b2153.1Clo: b2b2153.1Clo/b2b2153.1Clo
- b2b2153.2Clo: b2b2153.2Clo/b2b2153.2Clo
- b2b2153Clo: b2b2153Clo/b2b2153Clo
- b2b2187.2Clo: b2b2187.2Clo/b2b2187.2Clo
- b2b2187Clo: b2b2187Clo/b2b2187Clo
- b2b227.2Clo: b2b227.2Clo/b2b227.2Clo
- b2b227Clo: b2b227Clo/b2b227Clo
- b2b2362.2Clo: b2b2362.2Clo/b2b2362.2Clo
- b2b2362Clo: b2b2362Clo/b2b2362Clo
- b2b2738Clo: b2b2738Clo/b2b2738Clo
- b2b370Clo: b2b370Clo/b2b370Clo
- b2b383Clo: b2b383Clo/b2b383Clo
- b2b842Clo: b2b842Clo/b2b842Clo
- b2b904.2Clo: b2b904.2Clo/b2b904.2Clo
- b2b904Clo: b2b904Clo/b2b904Clo
- b2b913Clo: b2b913Clo/b2b913Clo
- b2b918Clo: b2b918Clo/b2b918Clo
- b2b999Clo: b2b999Clo/b2b999Clo
- Bmp4 (bone morphogenetic protein 4): Bmp4<tm2Blh>/Bmp4<+> PMID:16100039
- Cacna1c (calcium channel, voltage-dependent, L type, alpha 1C subunit): Cacna1c<tm1Itl>/Cacna1c<tm1Itl> PMID:21216955
- Cav1 (caveolin 1, caveolae protein): Cav1<tm1Krc>/Cav1<tm1Krc> PMID:12177436
- Chrd (chordin): Chrd<tm1Emdr>/Chrd<tm1Emdr> PMID:12810603
- Col1a1 (collagen, type I, alpha 1): Col1a1<Aga2>/Col1a1<+> PMID:22589248
- Dnah11 (dynein, axonemal, heavy chain 11): Dnah11<b2b1289Clo>/Dnah11<b2b1289Clo>
- Dnah5 (dynein, axonemal, heavy chain 5): Dnah5<b2b2395Clo>/Dnah5<b2b2395Clo>
- Erg (ETS transcription factor): Erg<tm1.1Path>/Erg<tm1.1Path> PMID:25062690
- Fbn1 (fibrillin 1): Fbn1<Tsk>/Fbn1<+> PMID:8070538
- Foxj1 (forkhead box J1): Foxj1<b2b774Clo>/Foxj1<b2b774Clo>
- Gaa (glucosidase, alpha, acid): Gaa<tm1Vdp>/Gaa<tm1Vdp> PMID:9384603
- Gucy1a1 (guanylate cyclase 1, soluble, alpha 1): Gucy1a1<tm1.1Brou>/Gucy1a1<tm1.1Brou> PMID:17679618
- Hey2 (hairy/enhancer-of-split related with YRPW motif 2): Hey2<tm1Gess>/Hey2<tm1Gess> PMID:12372253; Hey2<tm1Uts>/Hey2<tm1Uts> PMID:12372254
- Hoxa1 (homeobox A1): Hoxa1<tm3.1Mrc>/Hoxa1<tm3.1Mrc> PMID:21940751
- Hras (Hras proto-oncogene, GTPase): Hras<tm2Xbr>/Hras<tm2Xbr> PMID:18483625
- Lox (lysyl oxidase): Lox<b2b370.2Clo>/Lox<b2b370.2Clo>
- Lrp2 (low density lipoprotein receptor-related protein 2): Lrp2<b2b2671Clo>/Lrp2<b2b2671Clo>
- Ltbp4 (latent transforming growth factor beta binding protein 4): Ltbp4<Gt(E301B04)Wrst>/Ltbp4<Gt(E301B04)Wrst> PMID:25713297
- Mylk3 (myosin light chain kinase 3): Mylk3<tm1Jtst>/Mylk3<tm1Jtst> PMID:20943660
- Ndst1 (N-deacetylase/N-sulfotransferase (heparan glucosaminyl) 1): Ndst1<b2b2230Clo>/Ndst1<b2b2230Clo>
- Nppa (natriuretic peptide type A): Nppa<tm1Unc>/Nppa<tm1Unc> PMID:10330043; Nppa<tm1Unc>/Nppa<+> PMID:10956626
- Pdgfa (platelet derived growth factor, alpha): Pdgfa<tm1Cbet>/Pdgfa<tm1Cbet> PMID:8681381
- Phc1 (polyhomeotic 1): Phc1<tm1Os>/Phc1<tm1Os> PMID:9367423
- Pkd1 (polycystin 1, transient receptor potential channel interacting): Pkd1<b2b1585Clo>/Pkd1<b2b1585Clo>
- Robo1 (roundabout guidance receptor 1): Robo1<b2b872Clo>/Robo1<b2b872Clo>
- Sema3a (sema domain, immunoglobulin domain (Ig), short basic domain, secreted, (semaphorin) 3A): Sema3a<tm1Mcf>/Sema3a<tm1Mcf> PMID:8849723
- Sirt1 (sirtuin 1): Sirt1<tm1Mcby>/Sirt1<tm1Mcby> PMID:12482959
- Slc6a4 (solute carrier family 6 (neurotransmitter transporter, serotonin), member 4): Slc6a4<tm1Kpl>/Slc6a4<tm1Kpl> PMID:10841514
- Slit3 (slit guidance ligand 3): Slit3<Gt(OST106158)Lex>/Slit3<Gt(OST106158)Lex> PMID:14550534
- Sod3 (superoxide dismutase 3, extracellular): Sod3<tm1Svp>/Sod3<tm1Svp> PMID:25085920
- Sos1 (SOS Ras/Rac guanine nucleotide exchange factor 1): Sos1<tm1.2Rak>/Sos1<tm1.2Rak> PMID:21041952
- Tnnc1 (troponin C, cardiac/slow skeletal): Tnnc1<tm1.1Jrpi>/Tnnc1<tm1.1Jrpi> PMID:26304555; Tnnc1<tm1.1Jrpi>/Tnnc1<+> PMID:26304555
- Trappc10 (trafficking protein particle complex 10): Trappc10<b2b2416Clo>/Trappc10<b2b2416Clo>
- Vegfb (vascular endothelial growth factor B): Vegfb<tm1Gfk>/Vegfb<tm1Gfk> PMID:12123775
- Vip (vasoactive intestinal polypeptide): Vip<tm1Clw>/Vip<tm1Clw> PMID:17309917
